Organism: Homo sapiens
Source: miEAA, miRWalk Organs mature

microRNAs (6):
- hsa-miR-200b-3p
- hsa-miR-200c-3p
- hsa-miR-16-5p
- hsa-miR-101-3p
- hsa-miR-200a-3p
- hsa-miR-7-5p

microRNA set: Lymphoid Tissue
